# hsa-miR-590-5p

Organism: Homo sapiens
Source: ENCORI (starBase), predicted sites supported by Argonaute CLIP-seq

Targets (1126):
ABAT ABCA1 ABCD3 ABHD10 AC021087.5 AC027644.4 AC073508.2 AC087721.2 AC118553.2 ACAP2 ACBD5 ACTR1A ACVR2B ADAM9 ADGRE5 ADNP ADPGK AEBP2 AEN AFG2B AGO2 AHSA1 AHSG AKAP12 AKAP9
AKIRIN1 AKR1C2 AKT1S1 AKT3 AKTIP AL096711.2 AL365205.1 AL445524.2 ALCAM ALDH9A1 ALPP ANKFY1 ANKMY2 ANKRD12 ANKRD33B ANKRD46 ANKRD49 ANP32E ANXA1 AP1AR AP2B1 AP3M1 APH1A APH1B APLP2
APPL2 AQP4 AREL1 ARF6 ARFGEF2 ARHGAP24 ARHGAP29 ARHGAP32 ARHGAP5 ARHGEF12 ARHGEF26 ARHGEF3 ARHGEF39 ARID2 ARID3B ARID4A ARL1 ARL4D ARL5A ARL6IP1 ARL8B ARMC8 ARMCX1 ARMCX2 ARMCX5
ARNT ARNT2 ARPP19 ARRDC3 ASAP1 ASB6 ASF1A ASPH ATAD2B ATMIN ATP10D ATP11A ATP11B ATP11C ATP2B1 ATP2B4 ATP6V1A ATPAF1 ATXN10 AZIN1 B3GALNT1 B4GALT5 B4GAT1 BAHD1 BAMBI
BCAM BCAT1 BCL10 BCL11A BCL7A BCLAF1 BHMT2 BICRAL BIRC5 BMPR2 BNIP2 BRD1 BRD10 BRD4 BRD7 BRI3 BRMS1L BRPF3 BRWD1 BTBD3 BTF3L4 BTG2 BTN3A3 C1orf216 C21orf91
C8orf33 CAB39 CALD1 CALU CAMSAP2 CAPN2 CAPRIN1 CAVIN2 CBFB CBL CBX4 CCDC47 CCDC9B CCL20 CCL22 CCND2 CCNG1 CCNT2 CCR7 CCSAP CD164 CD2AP CD46 CD59 CD69
CDC25A CDC42BPA CDC42SE2 CDC50A CDCA8 CDK2AP1 CDK6 CDV3 CEP97 CERK CERS2 CFAP97 CFL2 CHD1L CHD7 CHD9 CHIC1 CHMP4C CKAP2 CLASP2 CLCN5 CLDN1 CLDND1 CLIP1 CLIP4
CLN8 CLNS1A CMTM6 CNN3 CNOT6 CNOT6L CNOT8 CNOT9 CNTFR COL12A1 COL4A1 COL4A5 COMMD8 COX20 COX6A1 CPEB3 CREB1 CREB3L2 CREB5 CREBRF CRIM1 CRKL CROT CRY2 CSRNP3
CSTB CTCF CTDSP2 CTSB CUX1 CXCL10 CXCL5 CYBRD1 DAB2 DAG1 DCAF11 DCAF4L2 DCAF7 DCLK1 DCTN1 DCTN4 DCUN1D4 DDAH1 DDI2 DDX1 DDX17 DDX60L DENND4C DENND5A DESI2
DGKH DHCR24 DICER1 DIP2B DIPK2A DIRAS2 DKK3 DLC1 DLG3 DLX2 DNAJA2 DNAJB6 DNAJC16 DNASE1L1 DNM2 DSTN DUSP16 DUSP5 DUT DYNLT3 DZIP1 E2F2 E2F3 ECI2 EEF1A1
EFR3A EGLN1 EGR3 EHD1 EIF1AX EIF4EBP2 EIF4ENIF1 EIF5 EIF5A ELF2 ELMOD1 ELOVL7 ENAH ENPP4 EPAS1 EPB41L4A EPB41L5 EPDR1 EPHA4 EPM2AIP1 EPS15 ERGIC1 ERI1 ERP44 ESM1
ESPL1 ESR1 ESYT2 ETNK1 ETS1 ETV1 EVI5 EXOC5 EXPH5 EXTL3 FAM107B FAM114A2 FAM168B FAM193B FAM20B FAM217B FAM234B FAM3C FAM76B FAM89A FAM8A1 FBLN1 FBN1 FBXO11 FBXO28
FBXO46 FCHO2 FDX1 FERMT2 FGF1 FGFRL1 FHIP2A FKBP14 FKBP5 FLNB FLOT2 FLT1 FMC1-LUC7L2 FMNL3 FOSL2 FOXK2 FOXN2 FOXN3 FOXO3 FRS2 FRY FSTL1 FUBP1 FUBP3 FXR1
FYRD1 G2E3 G3BP2 GABPB1 GALNT4 GARRE1 GASK1B GATAD2B GBP1 GCNT2 GFM1 GID4 GIMAP1-GIMAP5 GIMAP5 GINS1 GIT2 GLCCI1 GLCE GMCL1 GMFB GNB3 GNB4 GNG12 GNG2 GNPDA1
GNS GOLGA3 GOLGA4 GOLGB1 GPATCH2 GPATCH2L GPD2 GPRASP2 GRB10 GRIA4 GRK3 GRPEL2 GSE1 GTF3C4 GTPBP1 GXYLT1 GXYLT2 HAX1 HDLBP HECTD1 HECW2 HEG1 HERPUD2 HGSNAT HIC2
HIF1AN HIPK1 HIPK3 HMG20A HMGB2 HMGCR HNRNPA2B1 HNRNPF HNRNPH1 HNRNPK HNRNPU HOMER1 HOXD1 HS3ST3B1 HS6ST3 HSD17B12 HSD17B4 HSDL1 HSPA13 HSPA8 HSPH1 HTATIP2 HYCC2 ICMT ID4
IDH1 IFNAR1 IGF1R IGF2BP1 IGF2BP3 IKBKG IKZF2 IL10 IL1RAP IL6R ILF2 IMP3 INA INPP4A INTS14 IQGAP1 IREB2 IRX2 ITGA1 ITGB3 ITPRID2 ITPRIPL2 ITSN2 JADE1 JMJD1C
JPT2 KANK1 KANSL3 KAT6A KAT6B KATNBL1 KBTBD6 KCNB1 KCNC2 KCTD20 KDM4B KDM5A KDR KIAA0319L KIAA0408 KIAA0825 KIF3B KLF3 KLF5 KLF6 KLHL15 KLHL42 KMT2A KMT2D KMT5A
KPNA4 KPNA6 KRIT1 KRT80 LAMA5 LANCL1 LARP1 LARP4 LATS1 LBR LCLAT1 LEMD3 LEPR LETM1 LGALSL LHFPL2 LIFR LIMA1 LIN28B LMBR1 LMNB1 LPGAT1 LPIN1 LPIN2 LPP
LRP6 LRRTM2 LRSAM1 LSM3 LSM4 LTBP1 LTBP2 LTN1 LTV1 LUC7L2 LUZP1 MAN1A1 MAP1B MAP2K3 MAP3K1 MAP3K8 MAP4K3 MAP9 MAPK1 MAPK10 MAPK14 MAPK1IP1L MAPRE1 MARCHF6 MARCKSL1
MARS2 MATCAP2 MBLAC2 MBNL1 MBTPS2 MEAK7 MED13 MED28 MEF2C MERTK METTL16 MGAT4A MIA3 MIB1 MICOS10 MICOS10-NBL1 MID1IP1 MIER3 MINDY2 MINDY3 MINPP1 MKLN1 MKNK2 MKRN1 MKX
MLPH MMD MOB3B MOB4 MORC3 MORF4L2 MOXD1 MPHOSPH10 MPPED1 MPRIP MRFAP1 MRPL49 MRPS10 MRPS11 MRPS22 MRPS24 MSH2 MSL1 MSL3 MSMO1 MTAP MTHFD2 MTMR2 MTPAP MTPN
MXD1 MYH9 MYO10 MYO6 MYT1L NAA30 NAA40 NAA50 NABP1 NALCN NALF2 NAMPT NAP1L3 NAP1L5 NCAPD3 NCOA2 NCOA3 NCOA4 NDFIP2 NDN NDRG3 NECTIN1 NECTIN3 NEDD4 NEK7
NEMP1 NETO2 NFAT5 NFE2L1 NFIA NFIB NFKB1 NIPSNAP2 NKIRAS1 NPPA NPTN NRCAM NRIP1 NRP1 NSD3 NSUN2 NT5DC3 NT5E NUAK2 NUDT21 NUP160 NUP42 NUSAP1 OGA OGT
OLR1 ONECUT2 OSTC OTUD3 OTUD4 OTUD7B P3H2 P4HA1 PAFAH1B1 PAIP2 PALM2AKAP2 PALS1 PAN3 PANK3 PAPSS1 PAPSS2 PAQR3 PBRM1 PCBP1 PCBP2 PCDHA1 PCDHA10 PCDHA11 PCDHA12 PCDHA13
PCDHA2 PCDHA3 PCDHA4 PCDHA5 PCDHA6 PCDHA7 PCDHA8 PCDHA9 PCDHAC1 PCDHAC2 PCGF3 PCGF5 PCMT1 PCMTD1 PCNA PCSK6 PDCD4 PDCD6 PDCD6IP PDE4A PDE7A PDGFA PDLIM5 PDPN PDXK
PDZD8 PELI1 PER2 PEX19 PFKFB2 PGAP4 PGM2L1 PGRMC1 PGRMC2 PHACTR2 PHAX PHC3 PHF10 PHF13 PHF20 PHF20L1 PHF6 PHLDA1 PI15 PIK3C2A PIK3R1 PIK3R3 PIK3R4 PIKFYVE PIP4P2
PITHD1 PJA2 PKN2 PKNOX1 PLAG1 PLCB1 PLEKHA1 PLEKHA3 PLEKHB2 PLEKHH1 PLN PLSCR1 PM20D2 PMEPA1 PNMA2 PNRC2 POC1B-GALNT4 POLE3 POPDC1 PPIF PPM1L PPP1CB PPP1CC PPP1R3D PPP2R2A
PPP3CA PRDX3 PRKAA1 PRKAA2 PRKAB2 PRKAG2 PRKD3 PROX1 PRRC1 PRRG1 PRRX1 PRXL2A PSAT1 PSMB5 PSRC1 PTAR1 PTBP3 PTCH1 PTGES3 PTGFRN PTPN13 PTPN14 PTPN20 PTPN9 PTPRB
PTPRG PTPRJ PTPRU PURA PURB PWWP2A QKI RAB11FIP5 RAB14 RAB22A RAB23 RAB27B RAB4A RAB6A RAB8A RABGEF1 RAC1 RAD21 RALGPS2 RAN RAP2A RAPGEF1 RASA1 RASSF3 RASSF8
RBFOX1 RBFOX2 RBM12B RBMS1 RBPJ RBSN RC3H1 RC3H2 RCBTB1 RCOR1 RDH11 RDX RECK RELCH REPS2 RESF1 RFFL RGS1 RGS4 RHOB RIOK1 RIT1 RMND5A RNASEL RNF103
RNF11 RNF111 RNF138 RNF144A RNF185 RNF38 RNFT1 RPA2 RPL15 RPL31 RPRD1A RPS23 RPS6KA3 RPS6KB1 RRAGD RRM2B RSAD2 RTF1 RTN4 RUFY3 RUNX1 RYBP S100A10 S1PR1 SACM1L
SACS SAMD8 SAMD9 SAR1A SASH1 SAT1 SATB1 SC5D SCAF11 SCARB2 SCD SCD5 SCML2 SCP2 SCRN1 SDE2 SEC23A SEC61A1 SECISBP2L SEPTIN10 SEPTIN11 SEPTIN2 SEPTIN8 SERINC1 SERP1
SERPINB5 SERPINI1 SESN1 SESN3 SESTD1 SET SETD1B SETX SEZ6L SFXN1 SGK3 SGMS1 SH3D19 SH3GLB1 SHMT2 SIRAL1 SKA2 SKI SKP2 SLBP SLC10A7 SLC12A6 SLC17A5 SLC25A25 SLC25A44
SLC26A2 SLC2A13 SLC2A4RG SLC31A1 SLC35A2 SLC35A4 SLC35F6 SLC37A3 SLC38A2 SLC39A10 SLC39A14 SLC40A1 SLC46A3 SLC6A1 SLC71A1 SLC7A1 SLC7A11 SLC7A2 SLC9A6 SLMAP SMAD7 SMARCC1 SMARCD1 SMARCE1 SMC1A
SMIM14 SNIP1 SNRPD3 SNTB1 SNTB2 SNX1 SOAT1 SOCS5 SOCS6 SOD2 SON SOS2 SOWAHC SOX4 SOX5 SOX6 SOX7 SOX9 SP1 SPAG1 SPAG9 SPART SPATA2 SPIN1 SPRED2
SPRY2 SPRY4 SPTLC2 SQSTM1 SREK1IP1 SRPK2 SRPRA SRRM4 SRSF1 SRSF2 SRSF3 SSTR1 ST3GAL6 ST6GAL1 STAG2 STARD13 STAT3 STK26 STK3 STK40 STRN STRN3 STX3 STX7 STXBP5
STYK1 SUSD6 SUV39H2 SUZ12 SYNJ1 SYPL1 TADA2A TAF1 TAF5 TAGAP TANC1 TAOK1 TASOR2 TATDN2 TBC1D4 TBK1 TBL1XR1 TBPL1 TBX3 TCAF1 TCEAL3 TCEAL5 TCF3 TCF4 TCTA
TDP2 TEAD1 TENT5A TET1 TEX261 TFB2M TGFBI TGFBR2 TGFBR3 TGOLN2 THAP12 THAP5 THAP6 THBD THBS1 THBS2 TIMCC TIMP3 TJAP1 TLCD4 TMC7 TMCC1 TMED10 TMED4 TMED5
TMEM106B TMEM170A TMEM184C TMEM245 TMEM260 TMEM33 TMEM59 TMPO TMTC3 TMTC4 TNFAIP3 TNFRSF10B TNFRSF10D TNFRSF11B TNPO1 TNRC6A TNRC6B TNS1 TNS3 TOB1 TOMM6 TOP2A TOR1AIP2 TP53BP2 TPP1
TPPP3 TPRG1L TRAPPC10 TRAPPC2 TRIM25 TRIM33 TRIM37 TRPM7 TRPS1 TSHZ1 TSPAN12 TSPAN13 TSPAN3 TSPAN31 TUG1 TVP23B TWF1 TXNIP TXNL4A TYW3 UAP1 UBE2D2 UBE2D3 UBE2E1 UBE2O
UBE2Q1 UBE2W UBE2Z UBE3C UBN2 UBR3 UBXN4 UEVLD UHMK1 ULBP3 UNG UNKL URGCP-MRPS24 URM1 USP22 USP28 USP38 USP45 UTRN VAMP2 VANGL1 VCL VDAC1 VEZF1 VGLL3
VHL VIM VPS13B VPS26A VPS35L VPS36 VSNL1 WAC WARS2 WBP2 WDR26 WDR44 WDR48 WNT5A WSB1 WWP1 WWTR1 XPO1 XPO4 XRRA1 XXYLT1 YAP1 YEATS4 YIPF5 YOD1
YTHDF1 YTHDF3 YWHAZ ZBED6 ZBTB18 ZBTB34 ZBTB35 ZBTB38 ZBTB39 ZBTB47 ZBTB5 ZC3H11A ZCCHC10 ZCCHC3 ZEB1 ZFHX3 ZFHX4 ZFP36L1 ZFP36L2 ZFTA ZFYVE16 ZFYVE9 ZHX1 ZIC5 ZKSCAN2
ZMIZ1 ZMYND11 ZNF106 ZNF148 ZNF207 ZNF211 ZNF217 ZNF236 ZNF28 ZNF280D ZNF326 ZNF329 ZNF35 ZNF367 ZNF445 ZNF576 ZNF592 ZNF652 ZNF678 ZNF704 ZNF770 ZNF805 ZNF84 ZNHIT6 ZRANB2
ZSWIM6
